# MP_ABSENT_NOTOCHORD

Organism: Mus musculus
Source: MSigDB 2026.2.Mm, Mammalian Phenotype Ontology

missing axial fibrocellular cord in embryos around which develops the vertebral primordia

Members (18):
T, Amn, Chrd, Smad2, Foxa2, Kat2a, Rbl2, Tedc2, Lefty2, Fn1, Shh, Csk, Cripto, Pxn, Nodal, Foxh1, Afdn, Gt(ROSA)26Sor

Exact source: MP:0000932
